# dCMP deaminase activity

Organism: Aspergillus nidulans FGSC A4
Source: Gene Ontology annotations
Aspect: molecular function
Evidence codes: IEA electronic annotation

Catalysis of the reaction: dCMP + H2O = dUMP + NH4+.

Genes annotated directly (1):
- ANIA_07429 (deoxycytidine monophosphate deaminase): enables, IEA

Identifier: GO:0004132
Parent terms: is a hydrolase activity, acting on carbon-nitrogen (but not peptide) bonds, in cyclic amidines; is a deaminase activity
